UUUGCGA
Sus scrofa, miEAA, miRBase Seed family mature

microRNAs (2):
- ssc-miR-450a
- ssc-miR-450c-5p
